Structure: P12.aaa
Species: Caenorhabditis elegans
Database: Alliance of Genome Resources curated wild-type expression
Description: post-embryonic cell of pedigree P12.aaa
Identifier: WBbt:0007231
Parent terms: is a post-embryonic cell

Genes expressed here (2):
- egl-5 (Homeobox protein egl-5): (Nematoda Life Stage, immunohistochemistry) PMID:10049576
- pag-3 (Zinc finger protein GFI1 homolog pag-3): (Nematoda Life Stage, immunohistochemistry) PMID:11923211; (Nematoda Life Stage, in situ reporter) PMID:9169852
